Organism: Caenorhabditis elegans
Source: WormBase phenotype annotations

Genes whose perturbation gives this phenotype (4):
- xol-1 (XO lethal protein 1): (allele) WBPaper00001077
- her-1 (Protein her-1): (allele) WBPaper00001133
- ced-9 (Apoptosis regulator ced-9): (allele) WBPaper00001105
- tra-2 (Sex-determining transformer protein 2): (allele) WBPaper00001133

Further genes annotated to more specific terms (190):
fog-2, let-2, puf-8, nhr-25, lin-1, sdc-1, mpk-1, lin-53, unc-62, ceh-48, mog-7, mir-65, sart-3, egl-15, mog-4, let-513, egl-5, nos-3, nos-2, ncbp-2, rnp-8, Y65B4A.8, gon-15, zyg-11, rnp-6,
F29B9.5, cus-2, fln-1, oops-1, pgl-1, mab-23, mab-17, sop-3, rab-18, sma-3, F21H12.11, aspm-1, F37C12.14, lin-32, mdf-1, rnt-1, gcn-1, rpn-10, efn-4, stu-2, egl-32, rax-5, bud-31, mab-31, ima-3,
tra-3, lst-1, mog-3, sap-49, cyn-4, mir-229, pry-1, nasp-2, cacn-1, mab-25, mdt-6, gld-1, cogc-1, lin-15A, rsr-2, fog-1, polq-1, fbf-1, cdk-1, sma-6, mag-1, lin-15B, cuti-1, pas-5, yju-2,
fbf-2, pal-1, fem-1, mtr-4, cpb-3, sog-10, F56A11.14, H20J04.6, ztf-31, egl-50, mig-14, mog-5, C33D12.17, phm-2, fem-2, vps-33.2, ptp-3, lin-45, cdk-4, qid-6, uba-2, tra-4, madd-2, mog-2, oac-48,
gon-16, lin-9, zip-10, nob-1, rax-6, egl-20, nasp-1, mdf-2, C25D7.19, lin-3, mir-66, sma-2, gld-3, sin-3, daf-4, mab-21, pek-1, mir-64, tlp-1, rnp-4, sma-9, ceh-31, T23G4.128, uaf-1, let-60,
pal-2, mab-9, H12I13.7, sex-1, lit-1, dpy-21, acs-4, ego-1, dpy-11, trd-1, sdc-2, vab-3, pop-1, let-19, atx-2, mab-5, sel-10, let-544, fkh-6, fem-3, hda-2, mig-15, sma-4, prp-17, mab-24,
ykt-6, ife-3, col-34, ddx-15, K09E4.1, C04A2.16, tbx-2, egl-27, lsy-22, ceh-10, dpy-22, sys-1, tra-1, sti-1, cye-1, ram-2, mig-1, vbh-1, ufd-2, D2045.5, tbc-6, dpy-18, bar-1, unc-37, dss-1,
Y48A6C.12, C25D7.12, hda-1, mog-1, gos-28, sor-1, cap-2, ubc-9, rba-1, sdc-3, nhr-6, C05D2.11, fog-3, mab-20, laf-1

Phenotype: sexually dimorphic development variant
Variations in the progression of morphogenic processes required for formation or proper placement of sex-specific structures that distinguish the animal as one sex or the other in the population, over time from an initial condition to a later condition compared to control animals.
Identifier: WBPhenotype:0000930
Parent terms: is a organism development variant
Child terms with annotated genes: male tail sensory ray development variant (86); sex determination variant (99); male spicule development variant (7); spermatheca development variant (7)
